GOBP_REGULATION_OF_GLYCOGEN_CATABOLIC_PROCESS
Mus musculus, MSigDB 2026.2.Mm, GO biological process

regulation of glycogen catabolic process

Exact source: GO:0005981

Members (15):
Pomc, Adra1b, Ins2, Ppp1ca, Ins1, Adcy10, Ppp1r3c, Ppp1cb, Ppp1r3e, Ppp1r3b, Hmgb1, Ppp1r3d, Phka1, Phkg2, Phkb
